Organism: Caenorhabditis elegans
Source: WormEnrichr library Coexpression Predicted GO Biological Process 2018
Set type: genes predicted for the term from their co-expression with genes already linked to it

Genes (132):
hsr-9, ulp-1, drp-1, isw-1, pos-1, imb-2, mex-1, zwl-1, rga-3, zyg-12, sup-17, mcm-4, sep-1, ergo-1, uba-2, tbp-1, rpn-2, nmy-2, usp28, hat-1, crml-1, rae-1, mes-1, mcm-10, snpc-1.2,
tbc-2, him-17, msh-6, pig-1, npp-14, meg-4, zipt-2.4, tba-1, F25G6.9, top-2, pcn-1, tdpt-1, uba-1, mex-5, scc-1, ifet-1, prp-19, F52B5.2, imb-3, npp-9, mei-1, gpd-1, pole-1, hcp-1, npp-21,
nasp-2, plk-1, spd-2, czw-1, cyk-4, cdc-25.1, ufd-3, cpb-3, daf-18, hcf-1, pash-1, lin-54, fzy-1, sun-1, T19H12.2, kin-4, mut-7, ubq-1, ctf-4, mcm-7, zyg-9, efl-1, zen-4, mre-11, npp-15,
drsh-1, samp-1, dscc-1, orc-1, wapl-1, ubr-5, meg-2, tim-1, ntl-2.2, meg-1, usip-1, lag-1, dsh-2, ced-3, ulp-2, gld-3, bath-42, wee-1.3, spt-16, rad-51, lex-1, mus-101, patr-1, npp-8, sin-3,
ani-1, pold-1, hira-1, rict-1, act-2, aptf-3, K12D12.5, ari-1.4, gon-4, npp-3, swsn-2.2, npp-11, hrde-1, cdk-1, icp-1, glp-1, npp-5, rcor-1, ddx-17, npp-19, msh-2, athp-2, npp-10, mrp-7, rnr-1,
mes-4, npp-6, mlh-1, tba-2, ZK524.4, pgap-1, zif-1

Set: protein import (GO:0017038)
